Organism: Caenorhabditis elegans
Source: Gene Ontology annotations
Aspect: molecular function
Evidence codes: IBA biological aspect of ancestor; IEA electronic annotation

Genes annotated directly (1):
- metl-2 (tRNA N(3)-methylcytidine methyltransferase): enables, IBA; IEA

GO term: tRNA (cytidine-N3)-methyltransferase activity
Catalysis of the reaction: a cytidine in tRNA + S-adenosyl-L-methionine = an N3-methylcytidine in tRNA + H+ + S-adenosyl-L-homocysteine.
Identifier: GO:0052735
Synonyms: S-adenosyl-L-methionine:tRNA (cytosine-3-)-methyltransferase activity; S-adenosyl-L-methionine:tRNA cytosine-3-methyltransferase activity; transfer ribonucleate cytosine 3-methyltransferase activity; tRNA (cytidine-3-)-methyltransferase activity; tRNA (cytosine 3)-methyltransferase activity; tRNA (cytosine-3-)-methyltransferase activity
Parent terms: is a tRNA (cytidine) methyltransferase activity
